microRNA: mmu-miR-122b-5p
Species: Mus musculus
Database: DIANA-TarBase v9

Targets supported by HITS-CLIP (12):
Atad2, Ccne2, Dock8, Dyrk2, Jcad, Lars2, Mtdh, Samtor, Ugp2, Vcl, Wasl, Zmpste24
